Organism: Homo sapiens
Source: Harmonizome dataset HMDB Metabolites of Enzymes
Set type: metabolite
Association: protein-metabolite associations by manual literature curation
Measurement: association by literature curation

Genes (34):
- LIPA (lipase A, lysosomal acid type)
- MOGAT2 (monoacylglycerol O-acyltransferase 2)
- MTTP (microsomal triglyceride transfer protein)
- APOA1 (apolipoprotein A1)
- MOGAT3 (monoacylglycerol O-acyltransferase 3)
- MGLL (monoglyceride lipase)
- APOA5 (apolipoprotein A5)
- CD36 (CD36 molecule (CD36 blood group))
- P4HB (prolyl 4-hydroxylase subunit beta)
- SLC27A1 (solute carrier family 27 member 1)
- PNPLA3 (patatin like domain 3, 1-acylglycerol-3-phosphate O-acyltransferase)
- LIPE (lipase E, hormone sensitive type)
- DGAT1 (diacylglycerol O-acyltransferase 1)
- CEL (carboxyl ester lipase)
- CPT1B (carnitine palmitoyltransferase 1B)
- APOB (apolipoprotein B)
- PNLIPRP1 (pancreatic lipase related protein 1)
- PLB1 (phospholipase B1)
- LIPC (lipase C, hepatic type)
- CPT2 (carnitine palmitoyltransferase 2)
- PNLIPRP2 (pancreatic lipase related protein 2 (gene/pseudogene))
- APOE (apolipoprotein E)
- CPT1A (carnitine palmitoyltransferase 1A)
- LIPF (lipase F, gastric type)
- APOA4 (apolipoprotein A4)
- PNPLA4 (patatin like domain 4, phospholipase and triacylglycerol lipase)
- PNLIP (pancreatic lipase)
- LPL (lipoprotein lipase)
- CETP (cholesteryl ester transfer protein)
- APOC3 (apolipoprotein C3)
- LIPG (lipase G, endothelial type)
- MOGAT1 (monoacylglycerol O-acyltransferase 1)
- CES1 (carboxylesterase 1)
- DGAT2 (diacylglycerol O-acyltransferase 2)

Gene list: TG(18:2(9Z,12Z)/22:5(7Z,10Z,13Z,16Z,19Z)/18:4(6Z,9Z,12Z,15Z))
Link: http://www.hmdb.ca/metabolites/HMDB52810
